Organism: Homo sapiens
Source: miEAA, miRTarBase mature

microRNAs (2):
- hsa-miR-124-3p
- hsa-miR-193b-3p

microRNA set: NCAPH2
